Organism: Homo sapiens
Source: Enrichr library Cancer Cell Line Encyclopedia
Set type: genes highly expressed in a cancer cell line relative to other lines
Resource: https://portals.broadinstitute.org/ccle/home

Genes (237):
LINC00189 DRAXIN ST6GALNAC3 PTPRN2 ZNF106 EDNRB SLC66A1LP GBX2 CDKAL1 SORCS1 ACP5 TRIM51 LINC00029 ASPNAT CEP131 LGI3 IDI2-AS1 BAALC LOC100505592 SPATS1 BIRC7 SPON2 BCAS3 METTL9 ARSB
QDPR TMEM204 FMN1 MIMS1 PMEL ANKRD39 PLP1 FMOD CREBL2 DSTYK ATP6V0A1 PCSK6 NPTX2 LOC150568 LRP2 LINC-PINT SNRNP35 MAG LRGUK LOC285401 NFATC2 SGCD TBC1D16 CYP27A1 FABP3
INPP5F CDK5R1 SEMA6B C10orf90 ZNF280A LOC157273 AARS2 SEMA4C SLC30A2 GJB1 ROPN1 CYGB CAPN3 ABHD2 SLAIN2 FBXO44 ADGRG2 TTTY14 ZBTB49 MT3 CNTN3 LOC151162 APCDD1 MGAT5 EVC2
LOC100505498 LCORL ZBED11 TTC3 CPB2 PYROXD2 CAPS ENTREP2 STX18 NLRP6 ASB11 SOX5 RLBP1 APOE TRIL TMEM272 SLC9A3 TTYH2 CPXM1 CHN2 ETNPPL TSFM LRRN4CL ARSG ADIPOR2
DNAH9 MBD6 PPY RGS12 IGSF6 UCN2 TLNRD1 PRKG2 GNG7 TUBB4A LRPAP1 NMRK2 TBC1D7 TMEM163 TDRD3 LRMDA PPEF1 EVC TUBA8 PACSIN2 LINC00518 MYO5A RAB3A CA6 CPN1
SFSWAP FGF1 GPR143 BMPR2 TRIM63 NSG1 FERRY3 TYR TPTE2P6 ANKS1A BCL2A1 LOC100652904 TSPYL3 NDUFA9 DCTN2 ST8SIA1 STK32A ANGPT2 MFSD12 RELL1 APOC1 BAIAP2L2 CDK4 RHOQ SLC25A4
LINC00520 GPM6B S100B ITGA10 H1-9P IL12RB2 TRPV2 BBS5 LINC00326 IL17RD PLCL1 CHL1 ERC1 RNF175 MCHR1 TNFRSF14 RTF2 TBC1D14 GJA3 CCDC149 SLC67A1-AS TCN2 LINC00488 PNLIPRP2 ANKRD23
PSEN2 LOC100127888 TMCC2 CPA2 PCDHGC3 DNAI3 P2RX7 RAPGEF4 FLJ41757 VARS2 FGFBP2 SCUBE2 LAP3 ST3GAL6 LRRC39 MMP17 STK32B GYG2 FRG2C GMPR HIGD1B SLAMF7 GAPDHS MLANA SLC45A2
RGS1 CLCN7 TFAP2B IL16 LOC285000 TERT CCDC140 RALYL TEKT5 ANO4 SLC7A8 PAX3 SOX10 STRA6 MITF C1QTNF1 SHE NRG3 RNF14 SLC9A3-OT1 MC1R SLC24A4 C17orf78 CDX4 LOC100505564
CYTL1 RAB6B MAPKBP1 TBXA2R TEX41 LRRC8C-DT ADCY2 SCML4 NOX4 A2M LOC100506115 CC2D2A

Set: SKMEL1 SKIN
